Nfya
Mus musculus, miEAA, miRTarBase mature

microRNAs (2):
mmu-miR-19b-3p mmu-miR-301b-3p
